Organism: Danio rerio
Source: FishEnrichr library Anatomy GeneRIF Predicted zscore
Set type: genes predicted for the term from their co-expression with genes already linked to it

Genes (47):
- iqgap2 (IQ motif containing GTPase activating protein 2)
- apoa1a (apolipoprotein A1a)
- foxa2 (forkhead box A2)
- angptl6 (angiopoietin like 6)
- met (MET proto-oncogene, receptor tyrosine kinase)
- fgf10b (fibroblast growth factor 10b)
- myo1b (myosin IB)
- kremen1 (kringle containing transmembrane protein 1)
- fgf19 (fibroblast growth factor 19)
- cdo1 (cysteine dioxygenase, type I)
- cpa5 (carboxypeptidase A5)
- pax2a (paired box 2a)
- myo6b (myosin VIb)
- kcng4b (potassium voltage-gated channel modifier subfamily G member 4b)
- tmc2a (transmembrane channel-like 2a)
- ttpa (tocopherol (alpha) transfer protein)
- rbp4 (retinol binding protein 4, plasma)
- st3gal7 (ST3 beta-galactoside alpha-2,3-sialyltransferase 7)
- hnf4a (hepatocyte nuclear factor 4, alpha)
- foxa3 (forkhead box A3)
- anxa4 (annexin A4)
- bhmt (betaine--homocysteine S-methyltransferase)
- pdx1 (pancreatic and duodenal homeobox 1)
- cd36 (CD36 molecule (CD36 blood group))
- ihha (Indian hedgehog signaling molecule a)
- gfi1aa (growth factor independent 1A transcription repressor a)
- mst1 (macrophage stimulating 1)
- gpx4a (glutathione peroxidase 4a)
- otol1a (otolin 1a)
- shbg (sex hormone-binding globulin)
- soat2 (sterol O-acyltransferase 2)
- leg1.1 (liver-enriched gene 1, tandem duplicate 1)
- mif (macrophage migration inhibitory factor)
- slc3a2a (solute carrier family 3 member 2a)
- bhlha15 (basic helix-loop-helix family, member a15)
- a2m2e (alpha-2-macroglobulin 2, member e)
- pllp (plasmolipin)
- ak2 (adenylate kinase 2)
- gdf6a (growth differentiation factor 6a)
- hnf1ba (HNF1 homeobox Ba)
- igf1 (insulin like growth factor 1)
- tmc1 (transmembrane channel-like 1)
- bmp2a (bone morphogenetic protein 2a)
- scgn (secretagogin, EF-hand calcium binding protein)
- nherf1a (NHERF family PDZ scaffold protein 1a)
- slc2a2 (solute carrier family 2 member 2)
- osbpl2b (oxysterol binding protein-like 2b)

Set: intestinal bulb
